PMC9538974-JCB 202111137 TableS3.xlsx-AD16 EX527 Up Genes GO BP-Unnamed 135
Homo sapiens, Enrichr library Rummagene signatures

Study: PMC9538974
Set type: gene sets mined from supplementary tables of open-access papers
Resource: https://rummagene.com/

Labelled up (18):
ABR ATP6V1B2 CLCN7 CLSTN2 DMPK DYRK3 FMNL3 GIT1 GOLGA4 HELZ2 HSPA8 LRP5 MFHAS1 PLEC SAMD14 THRA TNFAIP2 UBE4B
